Pigmentary retinopathy
Homo sapiens, Human Phenotype Ontology gene annotations

An abnormality of the retina characterized by pigment deposition. It is typically associated with migration and proliferation of macrophages or retinal pigment epithelial cells into the retina; melanin from these cells causes the pigmentary changes. Pigmentary retinopathy is a common final pathway of many retinal conditions and is often associated with visual loss.

Identifier: HP:0000580
Synonyms: Pigmentary retinal deposits; Retinal pigment clumping; Retinal pigmentary clumping; Retinal pigmentary degeneration
Parent terms: is a Abnormal retinal pigmentation
Child terms with annotated genes: Spicular pigmentation of the retina (147)

Genes with this phenotype in their diseases (127):
- ABCA4 (ATP binding cassette subfamily A member 4): cone-rod dystrophy 3 (OMIM:604116)
- ACOX1 (acyl-CoA oxidase 1): peroxisomal acyl-CoA oxidase deficiency (OMIM:264470)
- AHI1 (Abelson helper integration site 1): Joubert syndrome 3 (OMIM:608629)
- AIRE (autoimmune regulator): autoimmune polyendocrine syndrome type 1 (OMIM:240300, 5/5)
- ALDH3A2 (aldehyde dehydrogenase 3 family member A2): Sjögren-Larsson syndrome (ORPHA:816, frequent)
- ALMS1 (ALMS1 centrosome and basal body associated protein): Alstrom syndrome (OMIM:203800)
- AMACR (alpha-methylacyl-CoA racemase): alpha-methylacyl-CoA racemase deficiency (OMIM:614307, 1/2); Congenital bile acid synthesis defect type 4 (ORPHA:79095, frequent)
- ARL13B (ARF like GTPase 13B): Joubert syndrome 8 (OMIM:612291, 1/4)
- ARL6 (ARF like GTPase 6): Bardet-Biedl syndrome 3 (OMIM:600151, 7/7)
- ATXN7 (ataxin 7): spinocerebellar ataxia 7 (OMIM:164500)
- BBS2 (Bardet-Biedl syndrome 2): retinitis pigmentosa 74 (OMIM:616562)
- BEST1 (bestrophin 1): autosomal dominant vitreoretinochoroidopathy (OMIM:193220)
- CAV1 (caveolin 1): partial lipodystrophy, congenital cataracts, and neurodegeneration syndrome (OMIM:606721, 2/3)
- CHM (CHM Rab escort protein): choroideremia (OMIM:303100, 4/4)
- CLCC1 (chloride channel CLIC like 1): retinitis pigmentosa 32 (OMIM:609913)
- COA8 (cytochrome c oxidase assembly factor 8): Non-progressive predominantly posterior cavitating leukoencephalopathy with peripheral neuropathy (ORPHA:436271, frequent)
- COX10 (cytochrome c oxidase assembly factor heme A:farnesyltransferase COX10): mitochondrial complex IV deficiency, nuclear type 1 (OMIM:220110)
- COX15 (cytochrome c oxidase assembly factor COX15): mitochondrial complex IV deficiency, nuclear type 1 (OMIM:220110)
- COX6B1 (cytochrome c oxidase subunit 6B1): mitochondrial complex IV deficiency, nuclear type 1 (OMIM:220110)
- COX7B (cytochrome c oxidase subunit 7B): linear skin defects with multiple congenital anomalies 1 (OMIM:309801)
- COX8A (cytochrome c oxidase subunit 8A): mitochondrial complex IV deficiency, nuclear type 15 (OMIM:619059, 1/1)
- CRB1 (crumbs cell polarity complex component 1): Leber congenital amaurosis 8 (OMIM:613835, 1/3)
- CTNS (cystinosin, lysosomal cystine transporter): nephropathic cystinosis (OMIM:219800); Infantile nephropathic cystinosis (ORPHA:411629, frequent)
- CYP4V2 (cytochrome P450 family 4 subfamily V member 2): Bietti crystalline dystrophy (ORPHA:41751, occasional)
- ERCC3 (ERCC excision repair 3, TFIIH core complex helicase subunit): xeroderma pigmentosum group B (OMIM:610651)
- ERCC4 (ERCC excision repair 4, endonuclease catalytic subunit): Cockayne syndrome type 1 (ORPHA:90321, very frequent)
- ERCC6 (ERCC excision repair 6, chromatin remodeling factor): Cockayne syndrome type 2 (OMIM:133540, 11/14); Cockayne syndrome type 1 (ORPHA:90321, very frequent)
- ERCC8 (ERCC excision repair 8, CSA ubiquitin ligase complex subunit): Cockayne syndrome type 1 (ORPHA:90321, very frequent); Cockayne syndrome type 1 (OMIM:216400)
- FASTKD2 (FASTK mitochondrial RNA regulator 2): mitochondrial complex IV deficiency, nuclear type 1 (OMIM:220110)
- FDXR (ferredoxin reductase): multiple mitochondrial dysfunctions syndrome 9B (OMIM:620887, 2/2)
- FKRP (fukutin related protein): Congenital muscular dystrophy with intellectual disability (ORPHA:370968, occasional)
- FLVCR1 (FLVCR choline and heme transporter 1): Posterior column ataxia-retinitis pigmentosa syndrome (ORPHA:88628, frequent); posterior column ataxia-retinitis pigmentosa syndrome (OMIM:609033); neurodevelopmental disorder with microcephaly, absent speech, and hypotonia (OMIM:621060, 8/23)
- FSD1L (fibronectin type III and SPRY domain containing 1 like): Retinitis pigmentosa 109 (OMIM:621656, 3/6)
- GMPPB (GDP-mannose pyrophosphorylase B): Congenital muscular dystrophy with intellectual disability (ORPHA:370968, occasional)
- GSS (glutathione synthetase): glutathione synthetase deficiency with 5-oxoprolinuria (OMIM:266130)
- GUCY2D (guanylate cyclase 2D, retinal): choroidal sclerosis (OMIM:215500); Leber congenital amaurosis 1 (OMIM:204000)
- HADH (hydroxyacyl-CoA dehydrogenase): Hyperinsulinism due to short chain 3-hydroxylacyl-CoA dehydrogenase deficiency (ORPHA:71212, occasional)
- HADHA (hydroxyacyl-CoA dehydrogenase trifunctional multienzyme complex subunit alpha): Mitochondrial trifunctional protein deficiency (ORPHA:746, occasional); mitochondrial trifunctional protein deficiency 1 (OMIM:609015, 2/16); long chain 3-hydroxyacyl-CoA dehydrogenase deficiency (OMIM:609016)
- HADHB (hydroxyacyl-CoA dehydrogenase trifunctional multienzyme complex subunit beta): Mitochondrial trifunctional protein deficiency (ORPHA:746, occasional)
- HCCS (holocytochrome c synthase): linear skin defects with multiple congenital anomalies 1 (OMIM:309801)
- HKDC1 (hexokinase domain containing 1): retinitis pigmentosa 92 (OMIM:619614, 2/2)
- IDH3B (isocitrate dehydrogenase (NAD(+)) 3 non-catalytic subunit beta): retinitis pigmentosa 46 (OMIM:612572, 2/2)
- IFT140 (intraflagellar transport 140): Cranioectodermal dysplasia 5 (OMIM:621180, 2/3)
- IMPG2 (interphotoreceptor matrix proteoglycan 2): retinitis pigmentosa 56 (OMIM:613581)
- ISCA1 (iron-sulfur cluster assembly 1): Multiple mitochondrial dysfunctions syndrome type 5 (ORPHA:569274, occasional); multiple mitochondrial dysfunctions syndrome 5 (OMIM:617613, very rare)
- JAG1 (jagged canonical Notch ligand 1): Alagille syndrome due to a JAG1 point mutation (OMIM:118450)
- KIZ (kizuna centrosomal protein): retinitis pigmentosa 69 (OMIM:615780, 3/3)
- LAMB2 (laminin subunit beta 2): LAMB2-related infantile-onset nephrotic syndrome (OMIM:614199, 3/9)
- LARGE1 (LARGE xylosyl- and glucuronyltransferase 1): Congenital muscular dystrophy with intellectual disability (ORPHA:370968, occasional); muscular dystrophy-dystroglycanopathy (congenital with brain and eye anomalies), type A6 (OMIM:613154, 1/2)
- MECR (mitochondrial trans-2-enoyl-CoA reductase): dystonia, childhood-onset, with optic atrophy and basal ganglia abnormalities (OMIM:617282, 1/7)
- MED12 (mediator complex subunit 12): cholestasis-pigmentary retinopathy-cleft palate syndrome (OMIM:301068, 4/4); Hardikar syndrome (ORPHA:1415, frequent)
- MFSD8 (major facilitator superfamily domain containing 8): neuronal ceroid lipofuscinosis 7 (OMIM:610951)
- MKKS (MKKS centrosomal shuttling protein): Bardet-Biedl syndrome 6 (OMIM:605231, 7/7)
- MKS1 (MKS transition zone complex subunit 1): Joubert syndrome 28 (OMIM:617121, 1/2)
- MMACHC (metabolism of cobalamin associated C): Methylmalonic acidemia with homocystinuria, type cblC (ORPHA:79282, frequent); methylmalonic aciduria and homocystinuria type cblC (OMIM:277400)
- MORC2 (MORC family CW-type zinc finger 2): developmental delay, impaired growth, dysmorphic facies, and axonal neuropathy (OMIM:619090, 5/6)
- MPV17 (mitochondrial inner membrane protein MPV17): mitochondrial DNA depletion syndrome 6 (hepatocerebral type) (OMIM:256810, 2/2)
- MSTO1 (misato mitochondrial distribution and morphology regulator 1): mitochondrial myopathy-cerebellar ataxia-pigmentary retinopathy syndrome (OMIM:617675); Mitochondrial myopathy-cerebellar ataxia-pigmentary retinopathy syndrome (ORPHA:502423, very rare)
- MT-ATP6 (mitochondrially encoded ATP synthase 6): Mitochondrial DNA-associated Leigh syndrome (ORPHA:255210, frequent)
- MT-ATP8 (mitochondrially encoded ATP synthase 8): Kearns-Sayre syndrome (ORPHA:480, very frequent)
- MT-CO1 (mitochondrially encoded cytochrome c oxidase I): MELAS (ORPHA:550, occasional)
- MT-CO2 (mitochondrially encoded cytochrome c oxidase II): MELAS (ORPHA:550, occasional)
- MT-CO3 (mitochondrially encoded cytochrome c oxidase III): MELAS (ORPHA:550, occasional)
- MT-ND1 (mitochondrially encoded NADH dehydrogenase 1): MELAS (ORPHA:550, occasional); Mitochondrial DNA-associated Leigh syndrome (ORPHA:255210, frequent)
- MT-ND2 (mitochondrially encoded NADH dehydrogenase 2): Mitochondrial DNA-associated Leigh syndrome (ORPHA:255210, frequent)
- MT-ND3 (mitochondrially encoded NADH dehydrogenase 3): Mitochondrial DNA-associated Leigh syndrome (ORPHA:255210, frequent)
- MT-ND4 (mitochondrially encoded NADH dehydrogenase 4): MELAS (ORPHA:550, occasional); Mitochondrial DNA-associated Leigh syndrome (ORPHA:255210, frequent)
- MT-ND5 (mitochondrially encoded NADH dehydrogenase 5): MELAS (ORPHA:550, occasional); Mitochondrial DNA-associated Leigh syndrome (ORPHA:255210, frequent)
- MT-ND6 (mitochondrially encoded NADH dehydrogenase 6): MELAS (ORPHA:550, occasional); Mitochondrial DNA-associated Leigh syndrome (ORPHA:255210, frequent)
- MT-TF (mitochondrially encoded tRNA phenylalanine): MELAS (ORPHA:550, occasional)
- MT-TH (mitochondrially encoded tRNA histidine): MELAS (ORPHA:550, occasional)
- MT-TK (mitochondrially encoded tRNA lysine): Mitochondrial DNA-associated Leigh syndrome (ORPHA:255210, frequent)
- MT-TL1 (mitochondrially encoded tRNA leucine 1 (UUA/G)): MELAS (ORPHA:550, occasional); Mitochondrial DNA-associated Leigh syndrome (ORPHA:255210, frequent); Kearns-Sayre syndrome (ORPHA:480, very frequent)
- MT-TN (mitochondrially encoded tRNA asparagine): mitochondrial complex IV deficiency, nuclear type 1 (OMIM:220110)
- MT-TQ (mitochondrially encoded tRNA glutamine): MELAS (ORPHA:550, occasional)
- MT-TS1 (mitochondrially encoded tRNA serine 1 (UCN)): MELAS (ORPHA:550, occasional); mitochondrial complex IV deficiency, nuclear type 1 (OMIM:220110)
- MT-TS2 (mitochondrially encoded tRNA serine 2 (AGU/C)): MELAS (ORPHA:550, occasional)
- MT-TV (mitochondrially encoded tRNA valine): Mitochondrial DNA-associated Leigh syndrome (ORPHA:255210, frequent)
- MT-TW (mitochondrially encoded tRNA tryptophan): MELAS (ORPHA:550, occasional); Mitochondrial DNA-associated Leigh syndrome (ORPHA:255210, frequent)
- NCAPG2 (non-SMC condensin II complex subunit G2): Khan-Khan-Katsanis syndrome (OMIM:618460, 1/2)
- NDUFAF1 (NADH:ubiquinone oxidoreductase complex assembly factor 1): mitochondrial complex I deficiency, nuclear type 11 (OMIM:618234, 1/1)
- NDUFB11 (NADH:ubiquinone oxidoreductase subunit B11): linear skin defects with multiple congenital anomalies 1 (OMIM:309801)
- NGLY1 (N-glycanase 1): Alacrimia-choreoathetosis-liver dysfunction syndrome (ORPHA:404454, very rare)
- NOTCH2NLC (notch 2 N-terminal like C): oculopharyngodistal myopathy 3 (OMIM:619473, 2/7)
- NR2E3 (nuclear receptor subfamily 2 group E member 3): enhanced S-cone syndrome (OMIM:268100); retinitis pigmentosa 37 (OMIM:611131)
- NRL (neural retina leucine zipper): enhanced S-cone syndrome 2 (OMIM:621371, 1/1)
- PANK2 (pantothenate kinase 2): pantothenate kinase-associated neurodegeneration (OMIM:234200, 4/14); Classic pantothenate kinase-associated neurodegeneration (ORPHA:216866, frequent)
- PDE6A (phosphodiesterase 6A): retinitis pigmentosa 43 (OMIM:613810, 4/4)
- PEX1 (peroxisomal biogenesis factor 1): peroxisome biogenesis disorder 1A (Zellweger) (OMIM:214100)
- PEX2 (peroxisomal biogenesis factor 2): peroxisome biogenesis disorder 5A (Zellweger) (OMIM:614866)
- PEX5 (peroxisomal biogenesis factor 5): peroxisome biogenesis disorder 2A (Zellweger) (OMIM:214110)
- PNPLA6 (patatin like domain 6, lysophospholipase): Oliver-McFarlane syndrome (OMIM:275400, 2/2); Trichomegaly-retina pigmentary degeneration-dwarfism syndrome (ORPHA:3363, frequent); Laurence-Moon syndrome (OMIM:245800)
- POLR3A (RNA polymerase III subunit A): Wiedemann-Rautenstrauch syndrome (ORPHA:3455, occasional)
- POMT1 (protein O-mannosyltransferase 1): Congenital muscular dystrophy with intellectual disability (ORPHA:370968, occasional)
- POMT2 (protein O-mannosyltransferase 2): Congenital muscular dystrophy with intellectual disability (ORPHA:370968, occasional); muscular dystrophy-dystroglycanopathy (congenital with impaired intellectual development), type B, 2 (OMIM:613156, 1/4)
- PRDX1 (peroxiredoxin 1): methylmalonic aciduria and homocystinuria type cblC (OMIM:277400)
- PROM1 (prominin 1): retinitis pigmentosa 41 (OMIM:612095)
- PRPH2 (peripherin 2): retinitis pigmentosa 7 (OMIM:608133); Retinitis punctata albescens (ORPHA:52427, very rare)
- PUS1 (pseudouridine synthase 1): myopathy, lactic acidosis, and sideroblastic anemia 1 (OMIM:600462, 1/2)
- RDH5 (retinol dehydrogenase 5): Retinitis punctata albescens (ORPHA:52427, very rare)
- RHO (rhodopsin): retinitis pigmentosa 4 (OMIM:613731); Retinitis punctata albescens (ORPHA:52427, very rare)
- RLBP1 (retinaldehyde binding protein 1): Bothnia retinal dystrophy (ORPHA:85128, frequent); Retinitis punctata albescens (ORPHA:52427, very rare)
- RNASEH1 (ribonuclease H1): Adult-onset chronic progressive external ophthalmoplegia with mitochondrial myopathy (ORPHA:329336, occasional)
- RNU4ATAC (RNA, U4atac small nuclear): Lowry-Wood syndrome (OMIM:226960, 1/3)
- ROM1 (retinal outer segment membrane protein 1): retinitis pigmentosa 7 (OMIM:608133)
- RP2 (RP2 activator of ARL3 GTPase): retinitis pigmentosa 2 (OMIM:312600)
- RPE65 (retinoid isomerohydrolase RPE65): Leber congenital amaurosis 2 (OMIM:204100); retinitis pigmentosa 87 with choroidal involvement (OMIM:618697)
- RRM2B (ribonucleotide reductase regulatory TP53 inducible subunit M2B): Adult-onset chronic progressive external ophthalmoplegia with mitochondrial myopathy (ORPHA:329336, occasional); Kearns-Sayre syndrome (ORPHA:480, very frequent)
- SAG (S-antigen visual arrestin): retinitis pigmentosa 47 (OMIM:613758)
- SCO1 (synthesis of cytochrome C oxidase 1): mitochondrial complex IV deficiency, nuclear type 1 (OMIM:220110)
- SCO2 (synthesis of cytochrome C oxidase 2): mitochondrial complex IV deficiency, nuclear type 1 (OMIM:220110)
- SDHA (succinate dehydrogenase complex flavoprotein subunit A): Isolated succinate-CoQ reductase deficiency (ORPHA:3208, very rare); mitochondrial complex II deficiency, nuclear type 1 (OMIM:252011)
- SDHAF1 (succinate dehydrogenase complex assembly factor 1): Isolated succinate-CoQ reductase deficiency (ORPHA:3208, very rare)
- SDHB (succinate dehydrogenase complex iron sulfur subunit B): Isolated succinate-CoQ reductase deficiency (ORPHA:3208, very rare)
- SDHD (succinate dehydrogenase complex subunit D): Isolated succinate-CoQ reductase deficiency (ORPHA:3208, very rare)
- SURF1 (SURF1 cytochrome c oxidase assembly factor): mitochondrial complex IV deficiency, nuclear type 1 (OMIM:220110)
- TACO1 (translational activator of cytochrome c oxidase I): mitochondrial complex IV deficiency, nuclear type 1 (OMIM:220110)
- TIMP3 (TIMP metallopeptidase inhibitor 3): Sorsby fundus dystrophy (ORPHA:59181, occasional)
- TRIM37 (tripartite motif containing 37): mulibrey nanism (OMIM:253250)
- TTPA (alpha tocopherol transfer protein): Ataxia with vitamin E deficiency (ORPHA:96, very rare)
- TULP1 (TUB like protein 1): Leber congenital amaurosis 15 (OMIM:613843)
- UBAP1L (ubiquitin associated protein 1 like): Zeitz-Han retinal dystrophy (OMIM:621558, 1/1)
- UNC119 (unc-119 lipid binding chaperone): cone-rod dystrophy 24 (OMIM:620342, 1/1)
- VCAN (versican): Wagner disease (ORPHA:898, frequent)
- VPS13B (vacuolar protein sorting 13 homolog B): Cohen syndrome (OMIM:216550, 1/1)
- WFS1 (wolframin ER transmembrane glycoprotein): Wolfram syndrome 1 (OMIM:222300)
- ZFYVE26 (zinc finger FYVE-type containing 26): Kjellin syndrome (ORPHA:100996, frequent)

Genes in whose patients this phenotype was looked for and not seen (1):
- SLC24A1 (solute carrier family 24 member 1): congenital stationary night blindness 1D (OMIM:613830, 0/4)

Further genes annotated to more specific terms (112):
- ADAM9 (ADAM metallopeptidase domain 9)
- AGBL5 (AGBL carboxypeptidase 5)
- AHR (aryl hydrocarbon receptor)
- AIPL1 (AIP like 1 HSP90 co-chaperone)
- ARHGEF18 (Rho/Rac guanine nucleotide exchange factor 18)
- ARL2BP (ARF like GTPase 2 binding protein)
- ARL3 (ARF like GTPase 3)
- ARSG (arylsulfatase G)
- ATF6 (activating transcription factor 6)
- BBS1 (Bardet-Biedl syndrome 1)
- BBS5 (Bardet-Biedl syndrome 5)
- BBS9 (Bardet-Biedl syndrome 9)
- CA4 (carbonic anhydrase 4)
- CABP4 (calcium binding protein 4)
- CACNA1F (calcium voltage-gated channel subunit alpha1 F)
- CACNA2D4 (calcium voltage-gated channel auxiliary subunit alpha2delta 4)
- CC2D2A (coiled-coil and C2 domain containing 2A)
- CCDC28B (coiled-coil domain containing 28B)
- CDHR1 (cadherin related family member 1)
- CERKL (CERK like autophagy regulator)
- CFAP20 (cilia and flagella associated protein 20)
- CFAP410 (cilia and flagella associated protein 410)
- CFAP418 (cilia and flagella associated protein 418)
- CLN3 (CLN3 lysosomal/endosomal transmembrane protein, battenin)
- CLRN1 (clarin 1)
- CNGA1 (cyclic nucleotide gated channel subunit alpha 1)
- CNGA3 (cyclic nucleotide gated channel subunit alpha 3)
- CNGB1 (cyclic nucleotide gated channel subunit beta 1)
- CNNM4 (cyclin and CBS domain divalent metal cation transport mediator 4)
- COQ8B (coenzyme Q8B)
- CRX (cone-rod homeobox)
- DHDDS (dehydrodolichyl diphosphate synthase subunit)
- DHX38 (DEAH-box helicase 38)
- DRAM2 (DNA damage regulated autophagy modulator 2)
- EYS (EGF-like photoreceptor maintenance factor)
- FAM161A (FAM161 centrosomal protein A)
- FSCN2 (fascin actin-bundling protein 2, retinal)
- GRM6 (glutamate metabotropic receptor 6)
- GUCA1A (guanylate cyclase activator 1A)
- GUCA1B (guanylate cyclase activator 1B)
- HGSNAT (heparan-alpha-glucosaminide N-acetyltransferase)
- HK1 (hexokinase 1)
- IDH3A (isocitrate dehydrogenase (NAD(+)) 3 catalytic subunit alpha)
- IDH3G (isocitrate dehydrogenase (NAD(+)) 3 non-catalytic subunit gamma)
- IFT172 (intraflagellar transport 172)
- IFT43 (intraflagellar transport 43)
- IFT88 (intraflagellar transport 88)
- IMPDH1 (inosine monophosphate dehydrogenase 1)
- IMPG1 (interphotoreceptor matrix proteoglycan 1)
- KCNJ13 (potassium inwardly rectifying channel subfamily J member 13)
- KIAA1549 (KIAA1549)
- KLHL7 (kelch like family member 7)
- LCA5 (lebercilin LCA5)
- LRAT (lecithin retinol acyltransferase)
- LZTFL1 (leucine zipper transcription factor like 1)
- MAK (male germ cell associated kinase)
- MERTK (MER proto-oncogene, tyrosine kinase)
- MFRP (membrane frizzled-related protein)
- NEK2 (NIMA related kinase 2)
- NMNAT1 (nicotinamide nucleotide adenylyltransferase 1)
- OFD1 (OFD1 centriole and centriolar satellite protein)
- OPN1LW (opsin 1, long wave sensitive)
- OPN1MW (opsin 1, medium wave sensitive)
- OTX2 (orthodenticle homeobox 2)
- PCARE (photoreceptor cilium actin regulator)
- PDE6B (phosphodiesterase 6B)
- PDE6G (phosphodiesterase 6G)
- PISD (phosphatidylserine decarboxylase)
- PITPNM3 (PITPNM family member 3)
- POC1B (POC1 centriolar protein B)
- POMGNT1 (protein O-linked mannose N-acetylglucosaminyltransferase 1 (beta 1,2-))
- PRCD (photoreceptor disc component)
- PRPF3 (pre-mRNA processing factor 3)
- PRPF31 (pre-mRNA processing factor 31)
- PRPF4 (pre-mRNA splicing tri-snRNP complex factor PRPF4)
- PRPF6 (pre-mRNA processing factor 6)
- PRPF8 (pre-mRNA processing factor 8)
- RAB28 (RAB28, member RAS oncogene family)
- RAX2 (retina and anterior neural fold homeobox 2)
- RBP3 (retinol binding protein 3)
- RDH11 (retinol dehydrogenase 11)
- RDH12 (retinol dehydrogenase 12)
- REEP6 (receptor accessory protein 6)
- RGR (retinal G protein coupled receptor)
- RIMS1 (regulating synaptic membrane exocytosis 1)
- RNU4-2 (RNA, U4 small nuclear 2)
- RNU6-1 (RNA, U6 small nuclear 1)
- RNU6-2 (RNA, U6 small nuclear 2)
- RNU6-8 (RNA, U6 small nuclear 8)
- RNU6-9 (RNA, U6 small nuclear 9)
- RP1 (RP1 axonemal microtubule associated)
- RP1L1 (RP1 like 1)
- RP9 (RP9 pre-mRNA splicing factor)
- RPGR (retinitis pigmentosa GTPase regulator)
- RPGRIP1 (RPGR interacting protein 1)
- SAXO6 (stabilizer of axonemal microtubules 6)
- SCAPER (S-phase cyclin A associated protein in the ER)
- SEMA4A (semaphorin 4A)
- SLC7A14 (solute carrier family 7 member 14)
- SNRNP200 (small nuclear ribonucleoprotein U5 subunit 200)
- SPATA7 (spermatogenesis associated 7)
- TBC1D32 (TBC1 domain family member 32)
- TLCD3B (TLC domain containing 3B)
- TMEM216 (transmembrane protein 216)
- TOPORS (TOP1 binding arginine/serine rich protein, E3 ubiquitin ligase)
- TRNT1 (tRNA nucleotidyl transferase 1)
- TTC8 (tetratricopeptide repeat domain 8)
- TTLL5 (tubulin tyrosine ligase like 5)
- TUB (TUB bipartite transcription factor)
- USH2A (usherin)
- ZNF408 (zinc finger protein 408)
- ZNF513 (zinc finger protein 513)
